# positive regulation of CD8-positive, alpha-beta T cell differentiation

Organism: Rattus norvegicus
Source: Gene Ontology annotations
Aspect: biological process
Evidence codes: IEA electronic annotation; ISO sequence orthology; ISS sequence or structural similarity

Any process that activates or increases the frequency, rate or extent of CD8-positive, alpha-beta T cell differentiation.

Genes annotated directly (5):
- Cbfb (core-binding factor subunit beta): involved in, ISO
- Lilrb4 (leukocyte immunoglobulin like receptor B4): involved in, ISO
- Nckap1l (NCK associated protein 1 like): involved in, ISO
- Runx1 (RUNX family transcription factor 1): involved in, ISS; ISO
- Runx3 (RUNX family transcription factor 3): involved in, IEA; ISO

Identifier: GO:0043378
Synonyms: positive regulation of CD8-positive T lymphocyte differentiation; positive regulation of CD8-positive T-cell differentiation; positive regulation of CD8-positive T-lymphocyte differentiation; positive regulation of CD8-positive, alpha beta T lymphocyte differentiation; positive regulation of CD8-positive, alpha beta T-cell differentiation; positive regulation of CD8-positive, alpha beta T-lymphocyte differentiation
Parent terms: is a regulation of CD8-positive, alpha-beta T cell differentiation; is a positive regulation of alpha-beta T cell differentiation; is a positive regulation of CD8-positive, alpha-beta T cell activation
Regulates: positively regulates CD8-positive, alpha-beta T cell differentiation
